Relations of Homo sapiens CRISP2 in curated interaction databases, through Pathway Commons

CRISP2 interacts with ADAMTS7 (BioGRID) [PMID 33961781]; ATRN (BioGRID) [PMID 33961781]; BMP1 (BioGRID) [PMID 33961781]; CELSR1 (BioGRID) [PMID 33961781]; CHID1 (BioGRID) [PMID 33961781]; CHPF2 (BioGRID) [PMID 33961781]; CHRD (BioGRID) [PMID 33961781]; CLTCL1 (BioGRID) [PMID 33961781]; CNTNAP3 (IntAct/BioGRID) [PMID 28514442, 33961781]; CREB3 (IntAct) [PMID 31515488]; CTSF (IntAct/BioGRID) [PMID 28514442]; EOGT (BioGRID) [PMID 33961781]; HSPA5 (BioGRID) [PMID 33961781]; IL17RA (BioGRID) [PMID 33961781]; LAMB2 (BioGRID) [PMID 33961781]; LAMB3 (BioGRID) [PMID 33961781]; LRP5 (BioGRID) [PMID 33961781]; LRP6 (BioGRID) [PMID 33961781]; MAN2B2 (BioGRID) [PMID 33961781]; METRNL (BioGRID) [PMID 33961781]; MSMB (BioGRID) [PMID 35063506]; NAAA (BioGRID) [PMID 33961781]; NAGLU (BioGRID) [PMID 33961781]; NLGN2 (IntAct/BioGRID) [PMID 28514442, 33961781]; P3H4 (BioGRID) [PMID 33961781].
CRISP2 interacts with PCSK6 (BioGRID) [PMID 33961781]; PCSK9 (BioGRID) [PMID 33961781]; PLXNA1 (BioGRID) [PMID 33961781]; PLXNA3 (BioGRID) [PMID 33961781]; POMGNT2 (BioGRID) [PMID 33961781]; PRF1 (BioGRID) [PMID 33961781]; RNF123 (BioGRID) [PMID 29676528]; SCARA3 (BioGRID) [PMID 33961781]; SEMA3B (BioGRID) [PMID 33961781]; SEMA6B (BioGRID) [PMID 33961781]; SGSH (BioGRID) [PMID 33961781]; SLCO1A2 (BioGRID) [PMID 33961781]; TACC3 (IntAct/BioGRID) [PMID 28514442, 33961781]; TLL2 (BioGRID) [PMID 33961781]; TMEM132A (BioGRID) [PMID 33961781]; TUBA4A (IntAct/BioGRID) [PMID 28514442, 33961781].